Curated Gene Ontology annotations of one organism
Evidence codes: IDA direct assay

choloylglycine hydrolase activity (molecular function, GO:0045302)
- I3QNT3 (Choloylglycine hydrolase/NAAA C-terminal domain-containing protein): enables, IDA PMID:25470405

Organism: Bifidobacterium catenulatum
